Increased HLA-DR+ CD4+ T cell proportion
Homo sapiens, Human Phenotype Ontology gene annotations

Abnormal increase of the activated HLA-DR+ CD4+ T cell subpopulation, measured as percentage of total CD4+ T cells in the blood, compared to a reference range for a given sex and age-group.

Identifier: HP:0002853
Synonyms: Increased HLA DR+ CD4+ T cell proportion; Increased HLA DR+ T cell proportion; Increased proportion of HLA DR+ T cells
Parent terms: is a Abnormal HLA-DR+ CD4+ T cell proportion; is a Increased HLA-DR+ T cell proportion

Genes with this phenotype in their diseases (3):
- CASP10 (caspase 10): autoimmune lymphoproliferative syndrome type 2A (OMIM:603909)
- FAS (Fas cell surface death receptor): autoimmune lymphoproliferative syndrome type 1 (OMIM:601859)
- FASLG (Fas ligand): autoimmune lymphoproliferative syndrome type 1 (OMIM:601859)
